# HS2ST1

Organism: Homo sapiens
Source: Harmonizome dataset Pathway Commons Protein-Protein Interactions
Set type: interacting protein
Association: protein-protein associations from low-throughput or high-throughput protein-protein interaction data
Measurement: association by data aggregation

heparan sulfate 2-O-sulfotransferase 1. Heparan sulfate biosynthetic enzymes are key components in generating a myriad of distinct heparan sulfate fine structures that carry out multiple biologic activities. This gene encodes a member of the heparan sulfate biosynthetic enzyme family that transfers sulfate to the 2 position of the iduronic acid residue of heparan sulfate. The disruption of this gene resulted in no kidney formation in knockout embryonic mice, indicating that the absence of this enzyme may interfere with the signaling required for kidney formation. Two alternatively spliced transcript variants that encode different proteins have been found for this gene. [provided by RefSeq, Aug 2008] (NCBI Entrez Gene Database, 9653)

Genes (348):
ABCF1 ABT1 ACLY ACOT9 AGRN AIMP1 AIMP2 AKAP8 ALYREF AP2A1 APEX1 API5 ARRB1 ASF1A ASPH BYSL CAPRIN1 CCAR1 CCDC124 CCT2 CCT3 CCT4 CCT5 CCT6A CCT7
CDC5L CHCHD1 CIRBP CKAP5 CLPB CNP CPSF1 CPSF2 CPSF6 CPSF7 CSDE1 CSNK2B CWF19L1 DARS1 DAZAP1 DBR1 DDX1 DDX17 DDX18 DDX21 DDX39B DDX3X DDX46 DDX47 DDX5
DDX54 DDX55 DDX6 DHRS2 DHX15 DHX16 DHX38 DHX9 DKC1 DNAJC9 DPY30 DRG1 DUS3L EFTUD2 EHHADH EIF2S1 EIF2S2 EIF2S3 EIF3A EIF3C EIF3D EIF3F EIF3L EIF4A1 EIF4B
EIF4E EIF4G1 EIF4H EIF5B ELAVL1 EMG1 EML4 EPRS1 ESF1 EWSR1 EXOSC4 FARP1 FASTKD2 FBL FEN1 FN1 FUBP1 FUS FXR1 G3BP1 G3BP2 GEMIN5 GPC1 GPC2 GPC3
GPC4 GPC5 GPC6 GPKOW GTF2I GTPBP1 GTPBP10 GUF1 H1-2 H3-3A H4C6 HDLBP HEXIM1 HEXIM2 HKDC1 HMGB1 HMGB2 HMGB3 HNF4A HNRNPA0 HNRNPA1 HNRNPA2B1 HNRNPA3 HNRNPAB HNRNPD
HNRNPDL HNRNPH1 HNRNPK HNRNPL HNRNPLL HNRNPM HNRNPR HNRNPU HSDL2 HSPA8 HSPA9 HSPG2 IARS1 IGF2BP1 IGF2BP2 IGF2BP3 IK ILF2 ILF3 IMP3 IMPDH2 KARS1 KHDRBS1 KHSRP LARP1
LRPPRC LRRC47 LRRC59 LSM14A LUC7L LUC7L2 LUC7L3 MAP4 MARCKS MARS1 MCM3 MCM5 ME2 MICU1 MOGS MPHOSPH10 MRPS12 MTREX MYBBP1A NARS1 NELFA NELFB NELFCD NME1 NME2
NMT1 NOC4L NOLC1 NONO NOP9 NSUN2 NUCLEOLIN NUDT21 P4HB PABPN1 PECR PEG10 PEG3 PGD PIP4K2A PLK1 PLOD1 POLR1C POLR2B POLR2C POLR2E POLR3A POLR3C POLR3D POLRMT
POP1 POP5 PPP1CA PPP1R10 PRKDC PRMT1 PRP4K PRPF19 PRPF6 PRPF8 PSPC1 PUS1 PUS7 QARS RARS1 RBM10 RBM14 RBM3 RBM39 RBM42 RBMX RCC1 RNMT RPL17 RPL22
RPL23 RPL23A RPL24 RPL26 RPL27A RPL3 RPL31 RPL35 RPL38 RPL5 RPL8 RPN1 RPP30 RPS10 RPS11 RPS12 RPS13 RPS14 RPS15A RPS17 RPS18 RPS2 RPS23 RPS24 RPS25
RPS26 RPS28 RPS29 RPS3 RPS3A RPS4X RPS4Y1 RPS6 RPS7 RPS8 RPS9 RRP12 RSL1D1 RTCB RTRAF SART1 SCAF4 SDC1 SDC2 SDC3 SDC4 SERBP1 SF3A1 SF3A3 SF3B1
SF3B2 SF3B3 SF3B5 SFPQ SGPL1 SLIRP SMARCC1 SMU1 SND1 SNRNP200 SNRNP70 SNRPA SNRPB2 SNRPC SNRPD1 SNRPD2 SNRPD3 SNRPE SPATS2L SRP14 SRP9 SRPRA SRSF1 SRSF2 SRSF3
SRSF4 SRSF5 SRSF6 SRSF7 SRSF9 SSB SSBP1 STRAP SUB1 SUPV3L1 SYNCRIP TAF15 TARDBP TCP1 TFAM TFB2M TFPI TJP1 TJP2 TMEM214 TOP1 TOX4 TRIM28 TRMT112 TRMT2A
TRMT6 TRMT61A TSLIG3A TSLIG3B TSN TSR1 TUBA1C TUBB U2AF1 U2AF2 U2SURP UBAP2L USP10 USP39 USP7 VARS2 XRCC5 XRCC6 XRN2 ZC3H15 ZC3H4 ZC3HAV1 ZNF787

Link: http://www.ncbi.nlm.nih.gov/gene/9653
